# H3K9ac_Peripheral Blood Mononuclear Primary Cells

Organism: Homo sapiens
Source: Harmonizome dataset Roadmap Epigenomics Histone Modification Site Profiles
Set type: histone modification site profile
Association: gene-histone modification site profile associations by modification of histone near gene in cell or tissue
Measurement: histone DNA-binding by ChIP-seq

Genes (2161):
ANKRD18B ALKBH6 CXCL1 FANCC ARHGAP31 DISC1 DNAAF8 LMTK2 ACRBP IFNL1 HSPBAP1 C1RL CMKLR1 C5orf63 DMAC2L EHHADH ASNS AGTPBP1 HACD4 IRF2 CHST14 ISOC2 DRG1 FAM90A1 INPP1
CLGN CHCHD4 FAM120C COPG2 FAM120A2P CDKL2 C2orf42 IL2 JCAD LACC1 WASHC2C GPR3 FA2H ART5 MED28 GAL3ST4 GIMAP1-GIMAP5 FPGT-TNNI3K CHD1 C1GALT1C1 DAPK2 AHCTF1 HMX3 KRT18 CD2BP2
HPRT1 CENPQ CDH24 GAREM2 GBP4 KIAA1958 ARL3 SPMIP4 ABHD14B FECH C12orf75 CCDC24 MCRIP1 ADAT1 GRPEL1 ZFTA FZD7 CCDC138 ARMC3 ADRA1B CHEK2 TMEM266 CHTOP ARSD FAM167A
LINC00240 LRRFIP2 HEATR6 ANKRD20A5P C1QBP ATRNL1 LAMB2 CARD9 DGCR8 KCTD17 ARPC3 MCF2L2 ARHGAP33 COPS7B GPR63 C2CD4C LOC100507600 DCLK2 CAMTA1 LOC389705 GRIN2D AMIGO1 LIF FAM161B GJB3
DDX24 FUNDC1 COQ7 DOCK7 GNG7 GSTO2 KLHL26 ANKRD20A11P E2F1 DOLK GOLGA3 LRRC40 CETN4P DERA INTS12 MED19 MBOAT7 KNDC1 GINS3 C19orf73 HSPE1-MOB4 MAN2B1 KIF17 LOC284648 ABHD5
CABYR MAVS C11orf71 ACY3 DDX11L2 CD99P1 USF3 GNA14 LOC100132352 CCNQ ATP1A1-AS1 AP5M1 LOC493754 LOC100130417 BMAL2 ACSM3 DOCK3 GATB DDX60L EPB41 AP5Z1 FAM43A DAD1 GLIPR1L2 DNAAF4-CCPG1
KLHL34 FMO5 DENND6B KCTD11 ERGIC1 H2AC25 ATP12A KIF13B CMTR2 ING4 LOC100190940 BOK-AS1 GSTM4 CLIC4 GRK4 FAT4 ITGB3 C16orf46 JAKMIP2 DLGAP5 LARP1B BLNK CARMIL3 ADGRG6 MALT1
LNX2 FNTA LOC100130298 BLZF1 FCSK MED1 KCNJ2 EEF1AKMT3 EXO1 MISO1 KATNBL1 LOC284023 KBTBD4 FAM201A PRXL2A KCNK15 CPNE7 AMPD2 APIP DIXDC1 KDM2A EIF2AK1 LETMD1 HERC2P2 MARK1
CLSTN3 CASP8 CYP4V2 BLMH CCDC93 CLBA1 GRAMD1B C19orf38 CASTOR2 LOC727710 KHDRBS2 EFTUD2 CMC2 FAM168B DNM1 H2BC21 ZNG1B SPACA9 JUN CENPBD1P DHRS4L2 HDHD2 DLG4 GPSM2 COPRS
APOBEC3H EEF1E1 CYP1A1 LETM1 ANKRD26 DLG5 DZIP1L GINS1 CCDC124 GNPNAT1 EIF5 AMER1 AP3S1 BCL2L2 CRYZ HECA IFFO2 CFAP45 ZNG1E H2AC8 FHL3 ABCC4 LCLAT1 E2F5 FNDC5
EPC2 LOC645513 CCDC62 DNAJB5 FLNC CEP78 APBA1 EIF2B5 FAHD2B EEFSEC CNTLN MIR4453HG LOC100287015 AASDH AACS LCA5 MED30 IDNK CCDC85B EXOC1 ZNF875 CILP2 ASF1B LHFPL6 DMXL1
FLT4 LTV1 CWC22 ATP11A L2HGDH LOC554223 ATP6V0CP3 BAP1 BCL9 DTX3 MATN3 C14orf132 AIRIM ATP6AP1 HELZ2 DEPDC1B CCDC63 DPY19L3 MAN1B1 FAM20B RNF32-DT INTS8 HSD17B10 IL17D ICAM1
CHPT1 GAS1 C1orf74 MAP2K7 GTSE1 GNS BSN-DT ARL6IP1 COA7 ELAPOR2 CFAP263 DCPS ARHGAP21 LYRM1 HMMR EMX1 CHRNB4 COL23A1 ACOT7 ITM2C GSTP1 GPKOW BTBD6 FNTB AREG
ANXA5 INO80E INGX KLHL2 LDLRAD3 KDM1B HDAC4 LMAN1L GPM6B WASHC2A GAS2L1 LHFPL2 C1orf122 HSCB GFRA2 BTBD8 ACAA1 CAMSAP1 ANXA3 HMCN1 LOC728024 MEGF8 ACP6 DPY30 GGH
CSNK2A2 LOC100507373 C10orf67 COMMD9 BOD1 GBP5 GPR137 AKAP7 ENDOV CEP70 FTH1P3 VCF2 AP1S3 DORIP1 LOC100506990 COLQ KIAA0586 BBS9 CHAC1 CPNE5 ARHGEF16 FAM20C KLHL36 LOC283856 ARHGEF37
FAM169A MAP3K21 JDP2 FOXP2 LIMK2 ALOX5 GOLGA8A GAB1 ACE TENT5A BLOC1S5 CCNE2 AVEN GPC1 DOK3 ACYP2 FNIP2 KCTD3 ARHGEF7 ARRDC2 DBT HLCS METTL3 CEBPB DOK4
CHM CRMA ACAT1 LOC728323 FAM53A EPHX2 GOLPH3L ATG16L1 HTATSF1 CEP104 ASB13 IL1B GOLM2 GEM TRAPPC14 GDAP1 KCNQ1 VPS50 CYLD ARPIN HLA-E GALC FAAH2 ANGPTL2 DCAF17
KIF21A DUSP3 CEP63 CDC5L CHKB H2BC11 HDAC6 CALCOCO1 CNPY4 DKC1 FLCN HERC6 CHLSN FEM1B CENATAC LOC728613 MATN2 CHKA FAM151B BATF2 LOC100131347 KLHL28 CA13 RIDA ABCD1
CNIH1 MCM10 MCPH1 CEACAM8 HOMER2 HBEGF ATAD2B GCAT CEP135 HMGCS1 MAPRE3 DAGLB SLC71A2 LOC389765 CLN6 BBIP1 HEXA-AS1 HIBADH BOD1L1 CACNA2D2 GCOM1 DHRS3 MAPK8IP1 KCNH2 FLOT2
ARID2 ATP6V1C1 DISP2 LIAS HOMER3 FBXO45 JMJD1C IKBKB AP3B2 MEX3B CCL26 EDC3 ADGRE1 AP1S1 CCDC78 MCIDAS TEDC2 FSTL4 CTTN FGF18 COQ5 FAM24B GTF2H3 GLDC HES1
AIFM1 ENDOG MAP3K9 HIGD2B FAM217B CALHM1 HCN2 FAM24B-CUZD1 MFF LSS COL18A1 LOC100270746 ACOXL KDELR3 KANK2 HS3ST1 IFTAP GINS2 CCNF LOC100506368 CXCL2 LOC389247 LINC02913 C9orf43 CAND2
KIF26B ARB2A JRK GPR157 CXCR2 DONSON PATJ CPAP DUSP22 H3C11 LRP3 LOC442497 CDK4 KLHL6 C7orf57 CALCOCO2 BASP1-AS1 DNAAF9 GTF3C1 GBP1P1 GCHFR ATP2C1 C12orf43 DYNLRB1 LRRIQ3
CDCA5 BRD9 AGPAT5 H1-10-AS1 CFAP206 AMMECR1L LOC100506023 CLTB EIF2B1 KLHDC9 IP6K1 HSD52 ARHGEF28 FOXK2 CATSPERG FAM110B LOC100132077 C3orf38 GPRC5A LRP12 ALKBH3 ADK LENG8 LDAH C1QL1
HSBP1L1 CBL LOC100499489 AUTS2 CLDN1 FBLN7 CARF HEXA VMA22 LIMS1 MED16 TMEM121B CH25H LILRA5 LGALS17A ARMC5 BSN CLOCK HYAL3 CFAP70 COX20 HAUS6 KIFC2 DDX3X AGAP11
LOC285074 FAM222B CCDC88A HES5 KLHL8 GTF3C4 LOC100130987 BRSK2 EPSTI1 GOLGB1 MARVELD2 CD33 ADRB1 CYB5A EDN1 AKAP8 EIF2S3 IFT88 CD226 MCU BRME1 FBXL12 ALDH2 GK DOCK6
C9orf50 EBF4 C14orf119 AIMP1 GOSR1 MCF2L ABTB1 EHD3 B3GALNT2 ELFN2 ESYT2 LMCD1 MAP1LC3B2 CHDH CDK11A CAMK1D APOBR CIBAR1 ERO1B HEATR3 CHN1 ADNP ERVMER34-1 BCL2L2-PABPN1 MELTF
ERCC3 TOP6BL LOC401052 BMP8B MBTD1 ALAD CIP2A FAM86HP ATP1B2 LARS2 DDO LOC728730 CASTOR3P CLDND2 COX5B LY6E BRCA1 LINC00265 DNM3 C4orf36 BIK ADAM17 FAM222A AGPAT4 HSD17B7
APEX2 FAM124A APOL1 IL17RB CENPS SHFL AGBL2 EGFEM1P GNAI3 TIMM29 BACE1 CCDC66 LRFN3 AMZ2P1 CHEK1 ATXN7L1 GPBP1L1 MEST CCNE1 GCSH GPN1 CCZ1 MEI1 CD3G LMTK1
FTH1 CTSF MANBAL APCDD1 DCTPP1 HTR7 GXYLT1 ACP1 CXCR3 FMNL3 C19orf47 FBXW11 IRS2 BAZ2A RTL6 HAT1 DUSP18 IDUA EPHB2 CFAP46 FRG1BP ATIC FBXO48 MBIP DNAJB7
EIF4E3 CFAP90 DCP1A C1orf105 DEMA1 CTNNA1 HSD17B14 CCKBR ARL1 EIF2AK2 FAM66C CXCL6 DCLRE1C AHI1 EBPL LOC100288846 MAPK1IP1L BASP1 GPRASP1 GATD3 GPR18 CCDC7 MAFG LHX4 ART1
KDM4C JAZF1 LIX1L ANP32B FNBP1L EDF1 DAPK3 BTRC EDARADD IDE C1QTNF1 ACTR6 IRGQ COL27A1 ANKS6 COL8A2 INO80 DCBLD2 C2orf15 AUNIP COMMD10 CASK B3GAT1 ANGPT1 HLX
FRMPD1 EEF2 ANAPC7 LPIN3 MARCHF6 IRAK2 CRIP1 CA11 IQCH KIAA1549 IRGM ANKRD36B APOOL FRMD6-AS1 SAXO6 CEP55 ADAM11 ESPL1 CNP DNAJC10 APLN DOP1B CCDC171 COPG1 GABPB1
KIRREL1 LILRA6 EEF1DP3 SVBP DLEU7 ACTL9 B3GNT4 ASAH2B FBLN5 DTWD2 FBXL18 MED9 ARHGAP42 MAP3K13 FHIT LOC643770 DNAJC16 KRABD4 H2AC15 ARG2 DNM2 CETN2 ALG11 GMFB GLT8D1
CXCL3 ARSB CCZ1B CHERP GSTA4 CRY1 MAGEE1 KIAA1614 EXPH5 DAO GSPT2 CDC37 FAM13A KATNAL1 ARL11 CTC1 FAM219A IL36R CCRL2 EIF1AD CLEC4E DPYSL5 ACIN1 CCNJL KIAA0825
SNHG28 MARK2P9 GATC CCDC150 CSGALNACT1 ANXA7 CGGBP1 FYCO1 DPY19L2P2 METTL15 LONRF1 LRPPRC ITGAM DZIP3 ENTREP3 MCM2 ATP13A2 ANKRD63 GART DSN1 LOC283335 CALR3 BCAR3 LTBP1 GRIPAP1
KLHL23 FAM76A H2BC26 LAPTM4B DERL3 KIFAP3 DNAH8 MED12L C11ORF48 FAM153CP INTS10 GUSBP5 CRISPLD1 H3C2 ARMC1 CEP170 DSCC1 CASC3 FBH1 LRRN1 GDF9 KANK3 CDPF1 RUSF1 L3MBTL1
DDX19A DUSP23 C1orf53 GAPT CDC42BPA CASP6 CD8A KLRG2 EBF3 GAR1 ENOX2 FBN2 SMIM29 GJC2 LIMA1 COPS2 HDGFL3 MACF1 CDS1 MAP3K10 MELK ARMC10 LRGUK ADAD2 MBLAC1
LOC646903 DUSP15 LMBR1 APPBP2 CHCHD2 BOLL KIT ODAD2 HIRIP3 AP3B1 EPHA2 ANKHD1 GCC1 FRRS1 DPF3 ATOH8 KATNAL2 APOBEC3F FABP3 CMBL TMEM273 MCEMP1 ADAM23 COG2 KAT5
ETV4 RAMAC CA2 BAG2 ANKRD31 ATP5PO KBTBD2 ACTR10 C1orf220 PSMA3-AS1 LOC439994 DHFR HIGD1C GFER CNST EPHB6 ARF4 C1orf115 GAK CLN8 CEP44 LRIF1 DENR ARFIP1 GPRIN1
CCNK H2AC14 MED7 ADGRL1 DPCD CCSAP FER1L4 CCDC6 ECRG4 HSD11B1L CCDC38 CARD10 FDXACB1 CTDSPL2 CYP4F22 C5AR1 COMMD1 INPP5F DAB2 DDX11 BUD13 BEX4 CDC6 LRRC70 CHCHD7
DUSP1 BDH2 CFAP43 FAM185A HACD1 LOC100288974 CBX2 CR1L LIN7B LOC100132891 CSTF2 CKLF-CMTM1 IMPA2 ENPP1 GSTT1 FBXW9 HCN3 FZD5 GRM8 COL25A1 HTATIP2 GALNT3 DLAT ATP6V0A1 ARL4A
COG8 EXOC3L2 LINC00336 DYNLRB2 CFAP20DC LOC284798 FANCI FHIP2B KIF4A LOC90834 HES4 CTSZ DNAJC11 CREBL2 LINC00466 EOLA1 FAM161A LOC100506388 APBB3 ETAA1 EFNB3 IFI35 KIF13A EIF2AK3 ERCC6
KCNH1 DNER ACTB GLRX5 FAM32A GMPR ACTR3C HFM1 LRRC14 ABCC3 DNAJC28 GFPT2 GLRX3 GTF2F2 GRHL1 D2HGDH CYB561D2 SLF1 FAM66D COLCA1 HES6 EGR4 DESI1 FAM234B BEND6
CNIH3 CHMP1B TMEM267 FAM149A ASCC2 ARHGAP18 CD38 GINM1 CCDC163 EIF2B3 GNG11 APC LOC283683 ELL HDAC11 NIPSNAP2 ACSL4 KIF18A MINDY4 ABCG2 KCNT1 ACTN2 ATG4D LOC100129534 CPNE2
CC2D1A CCDC121 GUSBP11 DCAF12 DAP EMC6 CWC25 CNKSR3 ENPP5 AK5 FKBP1B LOC100133315 CHSY1 EMP1 CDKN2B IFT81 C19orf25 METTL1 HTR6 DARS2 CEP170B ENTPD2 FOS ESR2 DDX31
IFITM1 KDM5B DTX4 KCNJ5 CEP162 FAM89B EOGT AGFG2 ERMARD CRYGN CLEC7A DUSP2 CYP51A1 EBP DLX2 EMBP1 GRK2 ENAH FAM20A INAFM1 CCDC169-SOHLH2 ATG12 FLYWCH2 LOC148709 CHMP4A
GMNN DPM1 CCDC136 HLF ARHGEF3 DMWD EPB41L5 LANCL1 NICOL1 ARMH4 CABP1 FOXH1 PPP3CA-DT BBOF1 AP3S2 CDK5RAP2 FIGNL1 CRABP2 EPB41L2 EPS8 CYP2J2 DDX59 COMMD3 KLHL35 DTYMK
DCDC1 DNAJC24 KIF27 PRMT2IP CNTROB LILRA2 ATM ERCC6L2 HIBCH CDK8 FUCA1 DBF4B HSD3B7 LOC100131655 GLS2 ADAM28 LOC339803 CDKN2A FMO4 CIBAR1-DT BAIAP2L1 ASB16-AS1 MAGOH BBS1 H4C9
FAF1 ISCA1 BBS4 ZNG1C GAS2L3 KANSL2 LOC100499484 BCAP31 ANO10 ELMOD2 ARPIN-AP3S2 ABCD4 CA8 INVS FADS6 FAM3A ETNPPL BTN2A3P IPPK LOC344967 CYS1 GTF2H2C TOGARAM1 CDC40 FNIP1
CAPN14 INPP5B BEX2 CREG2 ATF5 B9D2 HNRNPA1L2 CLDN23 FLJ22184 HS2ST1 CDKAL1 ARFGEF3 AQP11 DYRK2 ALDOA EML1 CEBPG GPRASP3 CFAP221 CDKN1C CYB5R2 BUD31 F3 KIF22 LOC100294362
CELSR2 ASB3 HYI MARVELD3 B3GALT6 ABHD11 CTHRC1 ATAD3A CFL1P1 EEF1E1-BLOC1S5 JMJD7-PLA2G4B CSTPP1 ENPP2 CFAP299 HSPA4L AHSA1 CLK4 CEP57L1 RETREG1 IGSF3 CYRIB MED14 CLIP2 CRY2 GINS4
LINC00652 AP4E1 DNAJB2 CEBPZ MEX3D LOC441242 HMGCL LOC100130093 GANAB KCTD18 GLB1L2 LRP6 MED31 ING3 LLGL2 COX10 EIF1AY DEPTOR MAD2L2 FCF1 ITGB2 SLC71A3P BCL11A KIFBP MTNAP1
DYNC2H1 HPCAL4 HOTTIP CAND1 GNPTAB FST FRMD3 BTAF1 PABIR1 C16orf95 LINC00612 MAP3K7CL GPR171 CCDC169 CEP83 DENND1B DMAC2 KPNA4 GORAB KIAA1143 CDC37L1 HCG4 F5 DTD1 ESS2
FADS2 CAPN3 ADCY9 MCOLN2 IFI27L1 CITED1 AFG3L1P NHSL3 BNC2 ARFGAP3 APOBEC3A DLX5 TSLIG3A COMMD3-BMI1 GPRC5C BMPR1A FANCB FGL2 IL17RD FAM66B EEF1A2 PRXL2C IDH3B MTARC2 FBXO4
FAM86C1P CMTM2 F2RL1 HLA-DPB2 GPR137B UTP25 MANEAL LOC284080 LAMTOR2 FBXO16 IGF1R ACBD4 DRD4 DDIT4L LENG9 CPNE3 SPINDOC DTNBP1 H2BC14 FEZ2 LOC728084 GPAT3 MAGED1 CIT FBXW8
DHX35 KLF8 H2BC9 IFI30 KDM6B COIL ELP1 ENTPD5 LOC100128361 HLA-H IFRD1 ERC1 L3MBTL4 H2BC5 KLRG1 CENPS-CORT ESCO2 HASPIN IGF2R IDS LOC646999 GASK1A GNAI1 IKZF3 HS3ST3B1
GPR37 DACT3 FAM171A1 DOCK5 INPPL1 MEGF6 MRNIP CEP126 DOC2GP DIS3L2 PCOTH APAF1 GTF3C5 IL27 MET FAM81A E2F7 F2R FAM111A EFHC1 GKAP1 AFG1L DNASE1L1 FADS3 FASTKD2
LOC391322 EMG1 ASPHD1 CDC20B HEXIM2 FPGT LOC100505715 GNAS-AS1 CYCS FBXL19 BET1 FBXL13 LOC100630923 ALAS1 CLPB KLK3 GTF2H2C_2 CPSF3 GIN1 HDAC5 ATAD1 CAPRIN2 ADCY5 GALNT10 ALDH1L2
C12orf60 MED29 KHDRBS3 DDX12P MCM8 DHX8 VCF1 CYB5R5 ZNF473CR CORIN DRAM1 ADAMTS6 HTRA1 ABHD1 CLCN7 DCBLD1 LOC100128398 ERAL1 HOXA4 JUP LINC00242 MAP4K5 FAM181B GADD45A HSPA2
CMC1 GGACT CCT2 ISM2 EXT2 DHDDS KIRREL2 FLVCR2 MAGOHB ICAM3 LCOR MARCHF7 CCND2 FRMD4B IKBKG INTS7 ATXN3 ADAMTS17 CHAMP1 ITGA3 DNAH7 ATF6 FBXL6 GTF3C6 COA5
GTF2E2 ACVR2A ENGASE DHX40 LOC653653 COQ3 HERC5 WHRN DZANK1 DGKH CYP2U1 DNAL4 CD274 CERS2 MAP2 IL7R KCNMB4 H2AC4 IGBP1 BPHL FAM156A HECTD4 LAMA3 HDAC9 CHMP1A
EPB41L4A B4GALNT4 B3GAT2 KCNK13 ELP6 DENND1A GUCD1 APP ERI2 GJA3 GSTM2 CLTCL1 COL6A2 GSTM5 LRRC28 CHST10 FAM221B EN2 LOC100289561 KLHL42 KDM5D GAREM1 MAGEF1 BBLN FEN1
KPNB1 MACROD1 FAM76B EPHX4 PAK6-AS1 CRIP2 AAMP CITED4 LOC643923 FXYD5 DIP2A FLJ36777 ALDH1B1 PIMREG FAM86C2P LOC100507564 ABHD14A-ACY1 FTCDNL1 CD276 KHDC1 BLOC1S5-TXNDC5 PLPPR5 CRELD2 BCAT2 RTL8C
LARP6 CNEP1R1 KRTAP16-1 FAM86EP JPH1 LOC554206 LOC730102 CRLF3 LRP1 ING5 FSD1L MED23 DUSP4 CCDC18 GTF2IRD2 FAM131B CCDC181 CWF19L2 LRCH1 LZIC SACK1F H4C11 CFLAR-AS1 LGALS8-AS1 DLL1
GPR19 BAX DPYSL4 AK8 FAM124B CENPV CKB CLIP1 KCNJ4 RIOX1 EP400 CAMK2N1 CAMTA2 GPT2 EPM2A TENT5B BTBD3 LOC339529 H1-0 KIF18B CAD ACOT4 ERBB3 CRTAP C12orf56
AP1S2 FN1 DHTKD1 ADSS1 ILF3 MAB21L4 CR1 AGO2 ITGB8 IAH1 QTGAL KIF19 FLT1 EXD2 COMMD4 FAIM2 JPX AP4S1 FAM3C CDC25A CHST15 GAB3 CACFD1 DAGLA FKBP9
ID1 BARX2 DCAF4 BCL6B ASAP2 FAM47E LARS1 MARCHF8 ANKS3 C4BPB BCAS3 MANF EXOC3 LINC02875 DDX60 MED12 ARHGAP11B ANAPC1 ARID4A CCT6A2P H1-10 CDHR1 ARHGAP5 COMMD7 IRF6
FAM13B APOM CACNA1G ACAP3 C16orf54 MATK KCNC4 KIF14 CARM1 LOC100270804 C17orf75 IKBIP DCUN1D3 ALDH1A2 AFG3L2 AASS KIAA0513 C21orf58 METTL16 AGER CPNE8 EFR3B KDM7A CYFIP1 FSD1
KIF15 AP1AR CBX5 BABAM1 SPRING1 CD101 CDK11B KICS2 GEMIN4 UQCC4 EIF3J LPAR1 BCL2L11 DRG2 C1orf159 DEXI CENPH MCTP1 DENND11 CADM4 CFAP52 ASAP3 LHFPL1 MIMS2 HSPE1
ATG5 INSR COBLL1 FAM171A2 FKTN EML5 MARK2 BATF3 RADX G0S2 HRAS ISOC1 FAM229B CLIP4 FMO1 CPLANE1 CCDC83 DPY19L4 CCDC74B FOSL1 GNAO1 ALG14 ATP8A1 FGF14-IT1 CPSF4
MGAT3 CBX7 DEPDC1 CACNA1C DLX4 M6PR ISCA2 LRRC57 ELAVL1 KL KIAA1586 SLC67A2 MAP4K3 FRMD5 KANSL1L ATRX FOXB1 KIF2C CFAP210 H2AC11 HORMAD2 FN3K BAALC-AS2 ODR4 ATG14
CKLF LOC100134868 FDX2 CKAP5 KPTN DFFB GALNT4 FRAS1 DTWD1 H2BC18 LRRC49 POPDC1 JOSD2 CERCAM LINC00226 ETV5 LMF1 CRACDL KBTBD11 CHCHD6 ABHD17C ATP6AP2 C11orf91 C5orf24 CPED1
LINC00471 DYNLT3 DNAJC14 MDH1B LAMTOR4 CAMSAP3 LMF2 JMJD7 CBFA2T2 BCAT1 KIF1B DDX23 IMPA1 GSTZ1 CAMK2N2 ITGB4 LGALS2 C19orf44 LOC652276 LRWD1 BICD1 FBXO8 GDF7 GPR162 ANKRD10
ITPKA CENPM BOLA3-DT ACHE IKBKE CDON CLEC14A DBIL5P LRRC75B ANKHD1-EIF4EBP3 RACK1 CSTF2T BORA FUBP1 FSTL1 CTSL DDB1 CHORDC1 ALG12 CCDC15 APOL6 KCTD13 EGLN3 ATP7B EMC3
CENPL ITGB1BP1 LYRM2 LINC00574 LIPG CSF1 H2BC8 AMDHD1 DGAT2 ERMAP METTL23 HMGN4 LOC100133091 GJA5 MAGI3 ALDH6A1 GPAM LOC574538 MALAT1 GLO1 FLJ41941 C14orf93 KPNA2 GPR161 GPR55
APOBEC3C LRRK2 CD300LF HAR1B HABP4 LMAN1 DLL4 FAM131C MGC12916 KDSR DHRS7 SANBR METTL21A C18orf54 KCTD10 HIP1 DNAJC18 LYNX1 LAMP1 BBS2 NKAPD1 APTX PUDP ANKH DNAH6
LOC100379224 FNDC1 DLEU1 CYP7B1 CACHD1 DGCR2 BBS12 KCNK5 ABI2 HAS3 MARCKS CCDC13 GRAMD2A ECSIT FANCA ARHGAP22 ECHDC2 ITSN1 GPS2 GJB2 CERS4 BICDL1 ARSJ MED6 ARAP3
EPHB4 LOC643542 ACVR1C AKR1E2 EFHD1 EBF1 COG1 LATS2 FBXO34 EPHA4 FERRY3 ADRA2A CDKN2B-AS1 ITGA9 GGA2 GPAT4 CAPN5 ANKRD18DP FAM221A TRMO LYRM4 GPR153 LIPT1 ERCC4 FGF22
HOXD1 ATP5F1A IGFBP7 KCNH3 MAFG-AS1 LIMK1 ANKRD35 BRCA2 APBA2 CACNA1H KCNJ11 HAUS2 LOC100130950 CRIP3 IFIT3 LOC728392 JAGN1 FPGS CSF2RB LACTB C7orf25 HGSNAT AKIRIN1 AK7 CHSY3
CCDC180 CTH COCH GADD45G CIAO1 CBX8 GTF2IRD1 LMO1 LGI1 ARHGEF12 CHST3 DET1 DSEL KREMEN1 CCDC170 IL18 GNAQ CNN3 CHRNA5 ECI1 DNMT3A CHKB-CPT1B KATNIP C1QTNF2 ATXN1L
AAK1 LIPN LOC728752 GAPVD1 LYRM9 LOC729966 ABO CCNA1 GPALPP1 AKIP1 LOC440461 ATG4C FGGY GTSE1-DT CNIH2 CPQ HMG20B FPR1 LARP7 FZD8 ADAMTS7 MYORG GORASP1 GREM2 BBS5
CAPG NOCT FBLIM1 ELOVL4 GSDMD MAP9 H4C4 ERP29 EID2 COXFA4L3 HOXA13 CHTF8 ARPC1B HAAO DUSP14 ARHGAP24 GSTM1 FLJ13224 COL24A1 ATG4A CCT6B GMEB1 CNKSR2 CHIC1 GLI3
CDH23 GIMAP1 GTPBP10 MAU2 MAN2B2 KDM2B ITFG1 ALKBH4 KLF5 DKFZP434A062 ANKDD1A ACER3 DHODH ADPRH CISD3 CDC26 QNG1 COMMD2 HFE CCL3 EVI5L MBLAC2 LARP4B EXO5 ADCK5
LOC100506083 GPSM1 CRCP ANXA2R LRP5 IMPACT AMOT BNIP3 CDC23 CDC20 KRABD3 DHCR24 KANK1 MDK LRRC34 CCDC122 KCMF1 INTS15 KRAS BOLA3 BRMS1L HS1BP3 KLF14 MCMDC2 FAN1
EIF3G LOC729506 UTP4 CIRSR GPR176 B4GALT6 DCTN6 LOC375196 LINC01547 LOC399815 BLOC1S6 FAR1 CFAP410 A2M MASTL GRAMD1C ANKRD29 ABHD14A LINC02716 IL27RA FANCM ALG6 CPPED1 BANF1 DARS1
FCHO2 LOC642852 FRS2 LRRC32 FZD1 LTAP1 ANKRD36 CXADR DEPDC7 C3orf70 ABHD18 DDX50 ICA1L CACNB4 ATP5MC2 HES7 GAA AAGAB H4C3 DHX57 CDKL5 CLHC1 ASB8 JPT2 GAS5
LOC100288069 LINC00339 MIMS1 EME1 GEMIN8 MCC EFNB2 GARIN1A DAW1 FZD4 GALE
